GO term: regulation of lipoprotein metabolic process
Species: Rattus norvegicus
Database: Gene Ontology annotations
Description: Any process that modulates the frequency, rate or extent of the chemical reactions and pathways involving lipoproteins, any conjugated, water-soluble protein in which the nonprotein group consists of a lipid or lipids.
Identifier: GO:0050746
Synonyms: regulation of lipoprotein metabolism
Parent terms: is a regulation of protein metabolic process
Regulates: regulates lipoprotein metabolic process
Child terms with annotated genes: regulation of lipoprotein oxidation (2); positive regulation of lipoprotein metabolic process (3); negative regulation of lipoprotein metabolic process (3); regulation of protein lipidation (2)
Aspect: biological process
Evidence codes: IBA biological aspect of ancestor; IMP mutant phenotype; ISO sequence orthology

Genes annotated directly (3):
- Angptl8 (angiopoietin-like 8): acts upstream of or within, ISO | involved in, IBA; ISO
- Dgat2 (diacylglycerol O-acyltransferase 2): involved in, IMP PMID:17526931
- Lipg (lipase G, endothelial type): acts upstream of or within, ISO

Further genes annotated to more specific terms (7):
Lep, Apod, Pemt, Itgb3, Rab3gap2, Rab3gap1, Itgav
